# Carboxymethylcellulose

Organism: Homo sapiens
Source: DSigDB
Evidence: text mining of abstracts

Genes named with it (18):
- CYLD (CYLD lysine 63 deubiquitinase): PMID 21125873, 23409925, 23336925, 24751250, 24287261, 21458962
- LYZ (lysozyme): PMID 23089579, 24925448, 21816624, 21382461, 23791672, 22344334
- DSC2 (desmocollin 2): PMID 22010782, 21802925, 22560962, 24754015, 24410197, 22224479
- PRSS3 (serine protease 3): PMID 22885694, 20144543, 22699567, 19590866, 24001855
- ESR2 (estrogen receptor 2): PMID 20571949, 19590866, 23062472, 20614927, 20393708, 20639136
- IL4 (interleukin 4): PMID 22584678, 22584678, 19892018, 23928481, 23404624, 23404624
- TRAPPC9 (trafficking protein particle complex subunit 9): PMID 23987424, 20025460, 24755249, 24021294, 24206059, 24044492
- ALB (albumin): PMID 24220423, 24465401, 20163285, 20833004, 20614927, 21288456
- INS (insulin): PMID 24357554, 22805090, 20807116, 20389020, 21475632, 22363882
- CDT1 (chromatin licensing and DNA replication factor 1): PMID 23742974, 22817837, 22817837, 24564177, 23198691
- CSN2 (casein beta): PMID 21554809, 21317281, 22699567, 24810317, 21464595, 19897617
- SLC25A16 (solute carrier family 25 member 16): PMID 22079003, 22138585, 20550483, 22445491, 22349925
- PLAT (plasminogen activator, tissue type): PMID 24511475, 20338610, 24596039, 24265137, 24984746
- TNF (tumor necrosis factor): PMID 21159502, 24696581, 23853114, 23128853, 20550880, 20550880
- SLC7A1 (solute carrier family 7 member 1): PMID 24587992, 24459917, 21039756, 22456951, 20861279, 22326950
- IL6 (interleukin 6): PMID 24797595, 23112571, 23605470, 23605470, 24044492, 23992016
- GPX1 (glutathione peroxidase 1): PMID 22564861, 23844365, 22326950, 23128853, 20448345
- CFB (complement factor B): PMID 23572611, 22803334, 23992016, 19648349, 20023107
